# 7-methylguanosine cap hypermethylation

Organism: Homo sapiens
Source: Gene Ontology annotations
Aspect: biological process
Evidence codes: IBA biological aspect of ancestor; IDA direct assay; IEA electronic annotation; NAS non-traceable author statement

Hypermethylation of the 7-(mono)methylguanosine (m(7)G) cap structure at the 2' position of the guanosine residue to convert a mono-methylated cap to a 2,2,7-trimethylguanosine cap structure. This type of cap modification occurs on small nuclear RNAs (snRNAs) and small nucleolar RNAs (snoRNAs) and is dependent on prior guanine-N7 methylation.

Genes annotated directly (10):
- TGS1 (trimethylguanosine synthase 1): involved in, IDA PMID:16687569; IEA; IBA
- LSM10 (LSM10, U7 small nuclear RNA associated): involved in, NAS PMID:15526162
- SNRPD3 (small nuclear ribonucleoprotein D3 polypeptide): involved in, NAS PMID:15526162; NAS PMID:15564372
- LSM11 (LSM11, U7 small nuclear RNA associated): involved in, NAS PMID:15526162
- SNRPE (small nuclear ribonucleoprotein polypeptide E): involved in, NAS PMID:15526162; NAS PMID:15564372
- SNRPD1 (small nuclear ribonucleoprotein D1 polypeptide): involved in, NAS PMID:15564372
- SNRPG (small nuclear ribonucleoprotein polypeptide G): involved in, NAS PMID:15526162; NAS PMID:15564372
- SNRPF (small nuclear ribonucleoprotein polypeptide F): involved in, NAS PMID:15526162; NAS PMID:15564372
- SNRPD2 (small nuclear ribonucleoprotein D2 polypeptide): involved in, NAS PMID:15564372
- SNRPB (small nuclear ribonucleoprotein polypeptides B and B1): involved in, NAS PMID:15526162; NAS PMID:15564372

Complexes and other annotated entities (2):
- Sm complex: involved in, NAS PMID:15564372
- U7 small nuclear ribonucleoprotein complex: involved in, NAS PMID:15526162

Identifier: GO:0036261
Synonyms: 2,2,7-trimethylguanosine cap formation; conversion of m(7)G to m(3)G; m(7)G cap hypermethylation; TMG cap formation
Parent terms: is a RNA methylation; is a RNA capping
